Set: positive regulation of amine transport (GO:0051954)
Species: Caenorhabditis elegans
Database: WormEnrichr library Coexpression Predicted GO Biological Process 2018
Set type: genes predicted for the term from their co-expression with genes already linked to it

Genes (200):
aat-5, abts-3, acy-1, acy-2, acy-3, aex-3, amt-3, atgp-1, avr-14, B0198.3, bug-1, cab-1, cal-4, camt-1, cca-1, ccb-1, cccp-1, cdk-14, cdka-1, ceh-14, ceh-18, ceh-24, cfi-1, cha-1, che-12,
cho-1, ckk-1, ckr-2, clip-1, cmk-1, cpna-5, daf-37, daf-5, deb-1, dep-1, dgk-1, dlk-1, dop-1, dop-2, dop-3, dop-5, dyc-1, dyn-1, eat-4, egl-10, egl-19, egl-2, egl-21, egl-44, egl-8,
exc-5, exc-7, F10E7.9, F21D12.3, F54C9.7, feh-1, flp-1, flp-18, frm-3, gar-1, gar-2, gar-3, gbb-1, gbb-2, glc-3, glr-3, glr-5, gnrr-4, gpa-7, gpb-1, gpcp-1, grk-2, hda-4, hif-1, hlh-30,
ida-1, jac-1, jnk-1, jph-1, K09E9.4, kcc-2, kin-1, kin-2, kin-29, kin-36, klu-1, lad-2, lgc-39, lgc-46, lgc-50, lgc-56, lin-14, lin-18, lin-2, lin-59, lron-14, M03C11.1, madd-2, madd-4, mapk-15,
marc-5, mca-3, mec-1, mef-2, mgl-2, mgl-3, mrp-1, nca-2, ncx-4, nep-2, nhr-3, nhr-6, nkb-1, nlg-1, nlp-14, npr-16, npr-3, olrn-1, pck-1, pde-1, pde-3, pde-4, pde-6, pdfr-1, pkc-1,
plc-1, plx-2, ptl-1, ptp-3, qui-1, rab-3, rbf-1, rga-6, rig-6, rimb-1, sad-1, saeg-1, sbt-1, scd-2, sem-4, ser-3, slo-1, slo-2, sma-9, snf-11, sng-1, snt-1, snt-4, soc-2, sol-1,
sta-1, svh-5, syd-1, syg-1, tag-180, tax-6, tbc-16, tbc-8, tmc-1, tom-1, tpa-1, trk-1, trp-1, trp-2, tub-2, twk-17, twk-39, tyra-3, ubc-17, ubc-21, unc-10, unc-103, unc-104, unc-13, unc-14,
unc-16, unc-17, unc-18, unc-2, unc-25, unc-31, unc-36, unc-41, unc-43, unc-44, unc-49, unc-51, unc-53, unc-58, unc-64, unc-7, unc-70, unc-73, unc-77, unc-79, unc-80, unc-82, unc-9, zag-1, zfh-2
